GO term: ER lumen protein retrieval receptor activity
Species: Saccharomyces cerevisiae S288C
Database: Gene Ontology annotations
Description: Binding to an endoplasmic reticulum (ER) retention sequence, a short stretch of amino acids found in a protein that acts as a signal to retain the protein within the ER.
Identifier: GO:0046923
Synonyms: endoplasmic reticulum retention sequence binding
Parent terms: is a signal sequence receptor activity
Aspect: molecular function
Evidence codes: IBA biological aspect of ancestor; IEA electronic annotation; IMP mutant phenotype

Genes annotated directly (1):
- ERD2 (Erd2p): enables, IMP PMID:2194670; IEA; IBA
